# SD-36120

Organism: Homo sapiens
Source: Probes & Drugs

Targets (5):
- NPC1 (NPC intracellular cholesterol transporter 1): biochemical pActivity 6.3
- RAB9A (RAB9A, member RAS oncogene family): biochemical pActivity 6.35
- PHKA2 (phosphorylase kinase regulatory subunit alpha 2): biochemical pActivity 4.85
- AMPC: biochemical pActivity 5.3
- SMN1 (survival of motor neuron 1, telomeric): biochemical pActivity 6.1
